Organism: Homo sapiens
Source: Alliance of Genome Resources disease annotations
Evidence codes: IAGP association of genotype and phenotype

Associated genes (1):
- GSS (glutathione synthetase): implicated, IAGP

Disease: glutathione synthetase deficiency with 5-oxoprolinuria
A glutathione synthetase deficiency that is characterized by massive urinary excretion of 5-oxoproline, metabolic acidosis, hemolytic anemia, and central nervous system damage and that has material basis in homozygous or compound heterozygous mutation in the gene encoding glutathione synthetase (GSS) on chromosome 20q11. The metabolic defect results in decreased levels of cellular glutathione, which overstimulates the synthesis of gamma-glutamylcysteine and its subsequent conversion to 5-oxoproline.
Identifier: DOID:0081034
Synonyms: 5-oxoprolinemia; 5-oxoprolinuria; 5-oxoprolinuria due to glutathione synthetase deficiency; GSSD
Parent terms: is a autosomal recessive disease; is a glutathione synthetase deficiency
